respiratory chain complex IV assembly
Xenopus tropicalis, Gene Ontology annotations

The aggregation, arrangement and bonding together of a set of components to form respiratory chain complex IV (also known as cytochrome c oxidase), the terminal member of the respiratory chain of the mitochondrion and some aerobic bacteria. Cytochrome c oxidases are multi-subunit enzymes containing from 13 subunits in the mammalian mitochondrial form to 3-4 subunits in the bacterial forms.

Identifier: GO:0008535
Synonyms: cytochrome c oxidase complex assembly
Parent terms: is a cytochrome complex assembly
Child terms with annotated genes: mitochondrial respiratory chain complex IV assembly (12)
Aspect: biological process
Evidence codes: IBA biological aspect of ancestor; IEA electronic annotation

Genes annotated directly (4):
- coa6 (cytochrome c oxidase assembly factor 6): acts upstream of or within, IEA | involved in, IBA
- coa7 (cytochrome c oxidase assembly factor 7): involved in, IBA
- sco1 (synthesis of cytochrome C oxidase 1): acts upstream of or within, IEA
- sco2 (synthesis of cytochrome C oxidase 2): acts upstream of or within, IEA

Further genes annotated to more specific terms (11):
coa1, coa3, coa5, cox16, cox17, cox18, cox19, cox20, pet100, smim20, surf1
